Gene-disease associations from all sources, text mining included, DisGeNET
Organism: Homo sapiens
Each line gives the genes, then the name.

EGFR, BCL2L11, ERBB2, ILF3 -> Epidermal growth factor receptor positive non-small cell lung cancer
LMNA, ZMPSTE24, SOX18 -> Epidermal hyperkeratosis
GZMB -> Epidermal necrosis
PLEC, DES, NAT9, TBX1 -> Epidermolysa bullosa simplex and limb girdle muscular dystrophy
COL7A1, MMP1, GRIP1 -> Epidermolysis Bullosa Dystrophica Inversa, Autosomal Recessive
COL7A1, MMP1, GRIP1 -> Epidermolysis Bullosa Dystrophica, Autosomal Recessive, Localisata Variant
KRT14, KRT5, ITGB4, NAT9 -> Epidermolysis Bullosa Herpetiformis Dowling-Meara
ITGB4, LAMA3, LAMB3, LAMC2 -> Epidermolysis Bullosa Progressiva
COL7A1, FLG, MMP1 -> Epidermolysis Bullosa Pruriginosa
PLEC, ITGB4 -> Epidermolysis Bullosa Simplex With Pyloric Atresia
KRT5, NAT9 -> Epidermolysis Bullosa Simplex with Migratory Circinate Erythema
COL7A1 -> Epidermolysis Bullosa With Congenital Localized Absence Of Skin And Deformity Of Nails
LAMC2, ITGB4, LAMA3, LAMB3, LAMC1 -> Epidermolysis bullosa inversa dystrophica
KRT14, KRT5 -> Epidermolysis bullosa simplex herpetiformis
KRT5, KRT14, NAT9, KRT1, EXPH5 -> Epidermolysis bullosa simplex with mottled pigmentation
PLEC, ITGB4 -> Epidermolysis bullosa simplex, Ogna type
DSP, JUP -> Epidermolysis bullosa, lethal acantholytic
COL7A1, CD151, COL2A1 -> Epidermolysis bullosa, pretibial
KRT1, KRT9, KRT16 -> Epidermolytic palmoplantar keratoderma Vorner type
KRT1, KRT9, KRT16 -> Epidermolytic palmoplantar keratoderma of Vorner
TP53 -> Epididymal Adenocarcinoma
MRC1 -> Epididymo-orchitis
HCCS -> Epidural Abscess
ALB, IGHG3 -> Epidural Abscess, Spinal
SMS, RSS -> Epidural Neoplasms
HBEGF -> Epiduritis
CD14, MIF -> Epigastric burning
CYP19A1, HOXA10 -> Epigenetic disorder
IL10 -> Epiglottitis
CERS1 -> Epilepsy co-occurrent and due to dementia
GJA8 -> Epilepsy with grand mal seizures on awakening (disorder)
SLC6A1, CHD2, AP2M1, SLC2A1 -> Epilepsy with myoclonic-atonic seizures
CACNB4, CHRNA7, SCN1A, JRK -> Epilepsy, Akinetic
CHRNA4, CHRNB2, SLC4A10, KCNT1 -> Epilepsy, Anterior Fronto-Polar
CACNB4, CHRNA7, SCN1A, JRK -> Epilepsy, Atonic
KCNQ2 -> Epilepsy, Benign Neonatal, 1, And-Or Myokymia
SCN2A -> Epilepsy, Benign Neonatal, 3
GABRA1 -> Epilepsy, Childhood Absence, Susceptibility To, 4
CHRNA4, CHRNB2, SLC4A10, KCNT1 -> Epilepsy, Cingulate
SCN3A, MECP2, GJA1, SLC4A10 -> Epilepsy, Complex Partial
